# auditory receptor cell differentiation (GO:0042491)

Organism: Danio rerio
Source: FishEnrichr library GO Biological Process 2018
Set type: genes annotated to a Gene Ontology biological process

Genes (16):
atoh1a, atoh1b, cdh23, chm, crb3a, dctn2, jag1b, lmx1bb, myo6b, pdzd7a, pdzd7b, slc26a2, tmem132e, ush1c, whrna, whrnb
